Organism: Homo sapiens
Source: Harmonizome dataset DrugBank Drug Targets
Set type: drug
Association: protein-drug associations by manual literature curation
Measurement: association by literature curation

Genes (8):
- ARSA (arylsulfatase A)
- F2 (coagulation factor II, thrombin)
- FSHR (follicle stimulating hormone receptor)
- P2RY2 (purinergic receptor P2Y2)
- PLA2G2A (phospholipase A2 group IIA)
- PLA2G4A (phospholipase A2 group IVA)
- RYR1 (ryanodine receptor 1)
- SIRT5 (sirtuin 5)

Gene list: Suramin
Link: http://www.drugbank.ca/drugs/DB04786
